Gene list: Attention Deficit Hyperactivity Disorder ADHD
Species: Homo sapiens
Database: Enrichr library MAGMA Drugs and Diseases
Set type: genes mapped to variants associated with a trait
Resource: https://github.com/nybell/drugsets/tree/main/DATA/GENESETS

Genes (12):
- SLC6A2 (solute carrier family 6 member 2)
- CYP2D6 (cytochrome P450 family 2 subfamily D member 6 (gene/pseudogene))
- GRIN2B (glutamate ionotropic receptor NMDA type subunit 2B)
- GRIN2A (glutamate ionotropic receptor NMDA type subunit 2A)
- SLC6A4 (solute carrier family 6 member 4)
- GRIN2C (glutamate ionotropic receptor NMDA type subunit 2C)
- GRIN2D (glutamate ionotropic receptor NMDA type subunit 2D)
- GRIN3A (glutamate ionotropic receptor NMDA type subunit 3A)
- SLC6A3 (solute carrier family 6 member 3)
- GRIN3B (glutamate ionotropic receptor NMDA type subunit 3B)
- TSHR (thyroid stimulating hormone receptor)
- GRIN1 (glutamate ionotropic receptor NMDA type subunit 1)
